corpus callosum morphogenesis
Macaca mulatta, Gene Ontology annotations

The process in which the anatomical structures of the corpus callosum are generated and organized. The corpus callosum is a thick bundle of nerve fibers comprising a commissural plate connecting the two cerebral hemispheres. It consists of contralateral axon projections that provides communications between the right and left cerebral hemispheres.

Identifier: GO:0021540
Parent terms: is a central nervous system projection neuron axonogenesis; part of corpus callosum development
Aspect: biological process
Evidence codes: IEA electronic annotation

Genes annotated directly (3):
- C11H12orf57 (chromosome 11 C12orf57 homolog): involved in, IEA
- PAFAH1B1 (platelet activating factor acetylhydrolase 1b regulatory subunit 1): involved in, IEA
- SZT2 (SZT2 subunit of KICSTOR complex): involved in, IEA
